# autosomal recessive cutis laxa type IIB

Organism: Rattus norvegicus
Source: Rat Genome Database disease ontology annotations
Evidence codes: ISO sequence orthology

A cutis laxa characterized by progeroid features that has material basis in homozygous or compound heterozygous mutation in the PYCR1 gene on chromosome 17q25.3.

Genes annotated directly (1):
- Pycr1 (pyrroline-5-carboxylate reductase 1): ISO from CTD; ISO from OMIM; ISO from ClinVar PMID:19576563

Identifier: DOID:0070137
Synonyms: ARCL2B; ARCL2, progeroid type; autosomal recessive cutis laxa type 2B; cutis laxa with progeroid features
Parent terms: is a autosomal recessive cutis laxa type II classic type
